primary ciliary dyskinesia 12
Homo sapiens, GenCC gene-disease validity submissions

Identifier: MONDO:0012979

Genes (1):
- RSPH9 (radial spoke head component 9): moderate (autosomal recessive, Ambry Genetics); definitive (autosomal recessive, ClinGen) PMID:19200523 PMID:23715323; strong (autosomal recessive, Labcorp Genetics (formerly Invitae)) PMID:23993197 PMID:25789548; strong (autosomal recessive, PanelApp Australia) PMID:19200523 PMID:22384920
